Organism: Aspergillus nidulans FGSC A4
Source: Gene Ontology annotations
Aspect: molecular function
Evidence codes: IBA biological aspect of ancestor; IEA electronic annotation

Genes annotated directly (2):
- ANIA_08249 (uncharacterized protein): enables, IBA
- ANIA_11065 (terpene cyclase/mutase family protein): enables, IBA; IEA

GO term: lanosterol synthase activity
Catalysis of the reaction: (S)-2,3-epoxysqualene = lanosterol. This is a cyclization reaction that forms the sterol nucleus.
Identifier: GO:0000250
Synonyms: 2,3-epoxysqualene-lanosterol cyclase activity; OSC; oxidosqualene-lanosterol cyclase activity; oxidosqualene:lanosterol cyclase activity
Parent terms: is a oxidosqualene cyclase activity
